# GO0003183 mitral valve morphogenesis

Organism: Rattus norvegicus
Source: miEAA, miRWalk GO mature

microRNAs (7):
- rno-miR-30e-5p
- rno-miR-30c-5p
- rno-miR-130a-3p
- rno-miR-382-5p
- rno-miR-30a-5p
- rno-miR-290
- rno-miR-30b-5p
